Organism: Pseudomonas aeruginosa PAO1
Source: Gene Ontology annotations
Aspect: molecular function
Evidence codes: IBA biological aspect of ancestor; IEA electronic annotation; IMP mutant phenotype

Genes annotated directly (1):
- speA: enables, IMP PMID:12634339; IEA; IBA

GO term: arginine decarboxylase activity
Catalysis of the reaction: L-arginine + H+ = agmatine + CO2.
Identifier: GO:0008792
Parent terms: is a carboxy-lyase activity
